Tachypnea
Homo sapiens, Harmonizome dataset DisGeNET Gene-Phenotype Associations

Very rapid breathing. (Human Phenotype Ontology, HP_0002789)

Link: https://www.disgenet.org/browser/0/1/0/C0231835
Set type: phenotype
Association: gene-phenotype associations curated from genetic association studies
Measurement: genetic association by data aggregation from genome-wide association and other genetic association studies

Genes (82):
LRPPRC PAM16 DNAJB13 HMGCL BTD RSPH3 ABCD4 DRC4 STK36 KIAA0586 DNAI2 MIPEP DNAAF11 DRC1 ODAD1 ACADVL NEK1 SFTPC CASR NHLRC2 CSF2RA OAS1 PCCA TRIP12 SPAG1
CSF2RB CFAP298 DRC2 TMEM216 ACADL HYDIN DNAH11 CA5A CSPP1 ODAD4 DNAL1 ACTA2 NME8 COPA FARSB LRRC56 ODAD3 HLCS SFTPB GAS2L2 ODAD2 TMEM231 DNAAF19 DNAH1 OXCT1
RYR1 IGHMBP2 CACNA1S TMEM138 RSPH4A DNAAF2 RPGR MCIDAS DNAAF4 DNAAF1 CCDC40 CEP290 CFAP300 RSPH9 DNAAF3 ABCA3 TMEM237 ACAT1 PCCB ZNF423 CC2D2A OFD1 RSPH1 DNAI1 DNAH5
DNAAF6 CCDC39 ZMYND10 TMEM94 DNAAF5 SLC25A15 CCNO
